Organism: Candida parapsilosis CDC317
Source: Gene Ontology annotations
Aspect: biological process
Evidence codes: IEA electronic annotation

Genes annotated directly (1):
- MRT4 (Mrt4p): acts upstream of or within, IEA

GO term: ribosomal large subunit assembly
The aggregation, arrangement and bonding together of constituent RNAs and proteins to form the large ribosomal subunit.
Identifier: GO:0000027
Parent terms: is a protein-RNA complex assembly; part of ribosome assembly; part of ribosomal large subunit biogenesis
